Set: LINC00189
Species: Homo sapiens
Database: Enrichr library lncHUB lncRNA Co-Expression
Set type: genes whose expression correlates most with the named gene across public RNA-seq samples
Resource: https://amp.pharm.mssm.edu/lnchub/

Genes (100):
- AEN (apoptosis enhancing nuclease)
- ARID3B (AT-rich interaction domain 3B)
- BACH1 (BTB domain and CNC homolog 1)
- C19orf85 (chromosome 19 open reading frame 85)
- CCDC77 (coiled-coil domain containing 77)
- CCT8 (chaperonin containing TCP1 subunit 8)
- CDC25A (cell division cycle 25A)
- CECR2 (CECR2 histone acetyl-lysine reader)
- CLEC4D (C-type lectin domain family 4 member D)
- CPEB1 (cytoplasmic polyadenylation element binding protein 1)
- DDX43 (DEAD-box helicase 43)
- DHX33 (DEAH-box helicase 33)
- DND1 (DND microRNA-mediated repression inhibitor 1)
- DPPA3 (developmental pluripotency associated 3)
- DPPA4 (developmental pluripotency associated 4)
- DPPA5 (developmental pluripotency associated 5)
- ERCC6L (ERCC excision repair 6 like DNA helicase)
- FOXD3 (forkhead box D3)
- FRAT2 (FRAT regulator of Wnt signaling pathway 2)
- GJA10 (gap junction protein alpha 10)
- HDGFL1 (HDGF like 1)
- HELLS (helicase, lymphoid specific)
- HIC2 (HIC ZBTB transcriptional repressor 2)
- HOXB1 (homeobox B1)
- HUS1 (HUS1 checkpoint clamp component)
- HYAL4 (hyaluronidase 4)
- IGF2BP1 (insulin like growth factor 2 mRNA binding protein 1)
- INPP5F (inositol polyphosphate-5-phosphatase F)
- JARID2 (jumonji and AT-rich interaction domain containing 2)
- KHDC3L (KH domain containing 3 like, subcortical maternal complex member)
- KLRG2 (killer cell lectin like receptor G2)
- KTI12 (KTI12 chromatin associated homolog)
- L1TD1 (LINE1 type transposase domain containing 1)
- LIN28A (lin-28 RNA binding posttranscriptional regulator A)
- LIN28B (lin-28 RNA binding posttranscriptional regulator B)
- LOXL3 (lysyl oxidase like 3)
- LUZP4 (leucine zipper protein 4)
- M6PR (mannose-6-phosphate receptor, cation dependent)
- MAGEB1 (MAGE family member B1)
- MAGEB2 (MAGE family member B2)
- MKRN1 (makorin ring finger protein 1)
- MSH2 (mutS homolog 2)
- MYBL2 (MYB proto-oncogene like 2)
- NANOG (Nanog homeobox)
- NANOGP8 (Nanog homeobox retrogene P8)
- NLRP2 (NLR family pyrin domain containing 2)
- NLRP7 (NLR family pyrin domain containing 7)
- NLRP9 (NLR family pyrin domain containing 9)
- NODAL (nodal growth differentiation factor)
- NR6A1 (nuclear receptor subfamily 6 group A member 1)
- NSMAF (neutral sphingomyelinase activation associated factor)
- OOEP (oocyte expressed protein)
- PFAS (phosphoribosylformylglycinamidine synthase)
- PHC1 (polyhomeotic homolog 1)
- PHTF2 (putative homeodomain transcription factor 2)
- PIM2 (Pim-2 proto-oncogene, serine/threonine kinase)
- POLR3D (RNA polymerase III subunit D)
- POU5F1 (POU class 5 homeobox 1)
- POU5F1B (POU class 5 homeobox 1B)
- PRDM14 (PR/SET domain 14)
- PTPN12 (protein tyrosine phosphatase non-receptor type 12)
- RBMXL2 (RBMX like 2)
- RNF17 (ring finger protein 17)
- RPL10L (ribosomal protein L10 like)
- SALL4 (spalt like transcription factor 4)
- SLC2A14 (solute carrier family 2 member 14)
- SLC35B4 (solute carrier family 35 member B4)
- SLC7A3 (solute carrier family 7 member 3)
- SPATA22 (spermatogenesis associated 22)
- SPSB2 (splA/ryanodine receptor domain and SOCS box containing 2)
- TBPL2 (TATA-box binding protein like 2)
- TEAD4 (TEA domain transcription factor 4)
- TET1 (tet methylcytosine dioxygenase 1)
- THOC5 (THO complex subunit 5)
- TLE7 (TLE family member 7)
- TPTE (transmembrane phosphatase with tensin homology)
- TRIM60 (tripartite motif containing 60)
- TRIM71 (tripartite motif containing 71)
- TRIML2 (tripartite motif family like 2)
- UTF1 (undifferentiated embryonic cell transcription factor 1)
- VENTX (VENT homeobox)
- VRTN (vertebrae development associated)
- WDHD1 (WD repeat and HMG-box DNA binding protein 1)
- WDR55 (WD repeat domain 55)
- ZFP42 (ZFP42 zinc finger protein)
- ZNF490 (zinc finger protein 490)
- ZNF492 (zinc finger protein 492)
- ZNF534 (zinc finger protein 534)
- ZNF560 (zinc finger protein 560)
- ZNF578 (zinc finger protein 578)
- ZNF676 (zinc finger protein 676)
- ZNF716 (zinc finger protein 716)
- ZNF723 (zinc finger protein 723)
- ZNF728 (zinc finger protein 728)
- ZNF729 (zinc finger protein 729)
- ZNF98 (zinc finger protein 98)
- ZNF99 (zinc finger protein 99)
- ZSCAN10 (zinc finger and SCAN domain containing 10)
- ZSCAN2 (zinc finger and SCAN domain containing 2)
- ZYG11A (zyg-11 family member A, cell cycle regulator)
